Ciliary neurotrophic factor (CNTF)
Therapeutic Target Database, clinical trial target

Gene: CNTF
Synonyms: CNTF
Class: Ciliary neurotrophic factor
Function: CNTF is a survival factor for various neuronal cell types. Seems to prevent the degeneration of motor axons after axotomy.

Drugs by highest clinical status
Phase 1/2: NT-501 CNTF (modulator)
